# nuclear pore nuclear basket

Organism: Canis lupus familiaris
Source: Gene Ontology annotations
Aspect: cellular component
Evidence codes: IBA biological aspect of ancestor; IEA electronic annotation

A filamentous, cage-like assembly on the nuclear face of the nuclear pore complex (NPC). In S. cerevisiae, Mlp1p and Mlp2p are two major components of the NPC nuclear basket. In vertebrates, Tpr is a major component.

Genes annotated directly (1):
- NUP35 (nucleoporin 35): part of, IBA; IEA

Genes annotated directly: part of, IEA (7):
ZC3HC1, MCM3AP, NUP153, PCID2, NUP98, TPR, MAD1L1

Identifier: GO:0044615
Parent terms: is a nuclear protein-containing complex; part of nuclear pore
